Gene list: positive regulation of dendrite development (GO:1900006)
Species: Danio rerio
Database: FishEnrichr library GO Biological Process 2018
Set type: genes annotated to a Gene Ontology biological process

Genes (9):
llph, pacsin1a, pacsin1b, shank1, shank2b, shank3a, shank3b, si:ch1073-450f2, zgc:110006
